Transcription factor: ESRRA (estrogen related receptor alpha) (part 1 of 2)
Species: Homo sapiens
Database: UniBind robust binding sites
Method: ChIP-seq peaks with a well-placed motif match, within 1000 bases of a transcription start site; from most of the collection's experiments

Genes with a site, most supported first (3292):
VCL, SFXN4, KBTBD4, NDUFS3, ESRRA, ENSG00000273015, ENSG00000289229, PPTC7, CLYBL, ACYP1, ZC2HC1C, FEM1B, ENSG00000260657, ENSG00000260430, SH2B1, AC133550.3, KRABD2, AC135178.4, AFG3L2, ATG4D, ATP5MC3, NRSN2, NRSN2-AS1, UBOX5, FASTKD5,
MAPRE1, NIPSNAP1, CCDC174, AC096920.1, TKT, SIRT5, NUDT3, CYCS, OGDH, PPIA, INTS10, ENSG00000158747, MICOS10, MICOS10-DT, ENSG00000270136, SRSF4, GSTM4, LOC101928596, ENSG00000285622, COA6, COA6-AS1, LINC01348, PFKP, CISD1, AIFM2,
COMTD1, PPIF, LOC112268065, SLK, ENSG00000289744, LOC102724351, MTCH2, TIMM10, COX8A, ENSG00000256100, SLC29A2, MSANTD4, TIMM8B, SDHD, ENSG00000255292, ATP5MG, AP001267.1, ENSG00000285827, ITFG2, ITFG2-AS1, ENSG00000258325, TAPBPL, GAPDH, ENSG00000257512, AC079384.2,
RAB35, RAB35-AS1, ENSG00000214900, SNX1, CIAO2A, SNAPC5, MIR4512, PDE8A, MCRIP2, DNASE1, TRAP1, ALDOA, CIAPIN1, COQ9, CLUH, AC005696.1, MYO18A, AC005920.1, AC005920.3, SPAG9, CYTH1, PIAS2, KATNAL2, MED26, ENSG00000141979,
MRPL34, LINC00662, LINC02987, CCNE1, ZNF527, MIR3190, MIR3191, ISOC2, LPIN1, TMEM127, FASTKD1, NEMP2, NEMP2-DT, CDC25B, ESF1, NDUFAF5, PRELID3B, CBX7, TNRC6B, CHCHD4, TMEM43, USP19, TWF2-DT, TWF2, ZDHHC23,
AC128687.2, TMEM161B, TMEM161B-DT, TFAP2A-AS2, H4C8, ENSG00000289447, ATP6V0CP3, MTRES1, UPP1, ENSG00000289059, AC062004.1, PLGRKT, GBA2, RGP1, GSN, SLC25A53, INTS11, CPTP, NADK, ENO1, ENO1-AS1, FHAD1, MUL1, ENSG00000289014, SLC9A1,
THRAP3, SERBP1, UBE2Q1, TMEM79, SMG5, MIR9-1HG, ATP1B1, DRC8, ENSG00000272195, MLLT10, OGDHL, DKK1, PRKG1-AS1, ANXA11, STN1, SHTN1, AC023283.1, DEAF1, EPS8L2, CEND1, RASGRP2, ENSG00000290057, SIPA1, RAD9A, CHKA,
ENSG00000255236, MRPL48, TMEM135, MED17, ENSG00000255966, FKBP11, ATF1, IGFBP6, NDUFA12, LINC01404, CCNB1IP1, HEATR5A, HEATR5A-DT, SNX6, AP5M1, EXOC5, PPP4R3A, ANKRD9, TRIP4, PKM, COX5A, IDH3A, ENSG00000272888, ENSG00000288872, HAGHL,
ENSG00000140650, TMEM186, ZNF768, ENSG00000278922, SETD1A, AC135048.3, CX3CL1, VPS4A, RAP1GAP2-AS1, ZFP3, ZFP3-DT, PLXDC1, NMT1, DCAKD, ENSG00000244649, LINC03057, ATP5MC1, PHOSPHO1, AKAP1, AKAP1-DT, AC015845.2, TACO1, ENSG00000227036, ENSG00000185168, AC139530.1,
ENSG00000262660, MRPL12, FOXK2, KCTD1, NARS1, MIDN, ENSG00000288704, PLEKHJ1, MIR6789, TLE5, MRPL4, ECSIT, ANO8, GTPBP3, KXD1, UQCRFS1, UQCRFS1-DT, SNRPA, ACTMAP, CEACAM16-AS1, TOMM40, EML2, ZNF787, ZSCAN5A, ZSCAN5A-AS1,
AC104695.4, BOLA3, BOLA3-DT, FAHD2A, COX5B, ENSG00000237753, TMEM185B, SLC25A12, MTX2, HSPE1, HSPD1, HSPE1-MOB4, AP5S1, CBFA2T2, ACSS2, ENSG00000289872, NDRG3, UCKL1, ENSG00000237945, DIP2A, ENSG00000289421, ENSG00000231933, MTFP1, DEPDC5, ENSG00000285404,
MB, TOMM22, ENSG00000228274, TEF, POLDIP3, Z93241.1, RNU12, THUMPD3, AC026191.1, AC092053.2, HIGD1A, ENSG00000280571, KIF9, KLHL18, WDR82, TOMM70, LNP1, NDUFB4, FAM162A, MIX23, TFRC, SLC49A3, LINC02265, SRD5A3-AS1, TBC1D9-AS1,
GATB, NDUFS6, MRPL36, NPR3, COX7C, VDAC1, AC008608.2, NUP153, C6orf62, LINC02828, ILRUN, ILRUN-AS1, MPC1, ENSG00000261420, KBTBD2, NIPSNAP2, SRPK2, DMTN, BPNT2, WWP1, DECR1, COX6C, AC105328.1, NDUFB9, TATDN1,
PHF20L1, ERMP1, DENND4C, ZFAND5, ENSG00000288865, SPIN1, LOC124902204, TXN, CDK5RAP2, PTGES2, SH3GLB2, LOC124900275, TPRN, SLC25A6, FAM199X, SLC25A5, CD99L2, FUNDC2, H6PD, KIF1B, TMCO4, PNRC2, RPS6KA1, NR0B2, GPR3,
RCC1, ENSG00000278966, NDUFS5, TTC39A, LAMTOR5-AS1, ENSG00000231837, RXFP4, ARHGEF2, ARHGEF2-AS1, SNHG28, LOC124904434, CFAP45, ENSG00000287040, AL121987.1, ITLN2, NDUFS2, ENSG00000259788, MPC2, AL138778.1, NAV1, AL592146.1, YOD1, PFKFB2, EGLN1, ENSG00000258082,
ENSG00000229112, DIP2C, LINC02669, ENSG00000288922, TASOR2, ENSG00000289412, ARHGAP12, AL138760.1, HK1, AC063962.1, CCSER2, PANK1, PANK1-AS1, AL157396.1, RRP12, PGAM1, PDCD11, ATP5MK, RNU6-728P, RHOG, ENSG00000230593, LINC02709, SBF2-AS1, ENSG00000254554, FANCF,
CD59, ENSG00000284969, SLC1A2, AC018410.2, MED19, TMX2, TMX2-CTNND1, MACROD1, CAPN1, CAPN1-AS1, EHBP1L1, ENSG00000289339, ENSG00000290026, DRAP1, C11orf68, RAB1B, ENSG00000254762, CCS, CCDC87, LRFN4, SYT12, ALDH3B2, NDUFS8, GLTC1, ANAPC15,
FZD4, FZD4-DT, ARHGAP42, ARHGAP42-AS1, ARHGEF12, ENSG00000214772, SLC4A8, SLC4A8-AS1, TNS2-AS1, ATP5F1B, SNORD59A, RAB21, SLC25A3, AC004263.2, PXN, ENSG00000279581, XPO4, LINC02343, ENSG00000229473, VWA8, VWA8-AS1, SPRY2, RAB20, MCF2L, ENSG00000235280,
ENSG00000289354, ZNF219, DCAF11, AL121790.2, MIR4708, MIDEAS, BATF, ENSG00000287663, CPSF2, NDUFB1, OIP5-AS1, TRIM69, CEP152, ENSG00000259700, SPPL2A, MYO5A, POLG, POLG-DT, POLGARF, SEMA4B, HDDC3, RCCD1, ENSG00000258384, FAM174B, POLR3K,
SNRNP25, FAM234A, UBE2I, AC120498.9, LOC101929566, UQCRC2, AC092119.2, TNRC6A, RABEP2, TBX6, NETO2, ENSG00000260281, MIR3935, NUP93, NUP93-DT, ADGRG3, GOT2, ENSG00000245768, ENSG00000260851, ENSG00000261884, ENSG00000280152, ENSG00000279476, MIR6775, SPIRE2, ENSG00000263312,
RNF167, SLC25A11, ACADVL, DLG4, EFNB3, ENSG00000225442, CORO6, ERBB2, PGAP3, LINC00974, ENSG00000278954, PSMC3IP, AC067852.5, SLC25A39, AC007114.2, MSI2, AC087289.5, PCYT2, NDUFS7, NCLN, SAFB2, SAFB, YJU2B, BRME1, CC2D1A,
MISP3, HACL2, PDE4C, FFAR2, TIMM50, SERTAD1, AC010271.2, ZNF234, ENSG00000289428, ENSG00000267282, UBE2S, ENSG00000279794, ENSG00000289136, ENSG00000242136, HPCAL1, DNAJC27, DNAJC27-AS1, BABAM2, RBKS, EPAS1, RTN4, UGP2, RN7SL211P, AAK1, IMMT,
AC009309.1, PLEKHB2, AC079790.1, STRADB, TRAK2, IDH1, CTDSP1, TUBA4A, SLC4A3, LOC124908064, IRS1, AC010735.2, TGM6, SLC4A11, AL109976.1, MKKS, RIN2, NINL, COX4I2, TP53INP2, RBM39, ARFGEF2, AL357033.3, BIRC7, TPD52L2,
ENSG00000268858, BACE2, MIR3197, CHCHD10, HPS4, SRRD, BAIAP2L2, MIEF1, LOC730668, BX539320.1, MRPS25, QARS1, PARP3, RRP9, SLC49A4, HSPBAP1, ZNF148, ENSG00000289324, LOC102724877, MAEA, TMEM165, MFSD8, ABHD18, SCOC, ETFDH,
C4orf46, SLC25A4, CYP4V2, FLJ38576, TARS1, ENSG00000249572, SELENOP, PRRC1, PCBD2, ENSG00000279799, HSPA9, UBE2D2, ANXA6, AC008641.1, ENSG00000248996, MAPK9-DT, ENSG00000230438, NQO2, NQO2-AS1, SMIM13, PGC, VEGFA, NDUFAF4, LINC02532, SLC60A2,
SLC60A2-DT, ZNF316, NXPH1, COXFA4, AC007029.1, BAZ1B, ABHD11, CLDN4, SSC4D, SERPINE1, MOGAT3, CALU, CREB3L2-AS1, ATP6V0A4, ENSG00000253702, DNAJC5B, CA2, ENSG00000253549, RBM12B, RBM12B-AS1, AP000424.2, EBAG9, EBAG9UORF, AC068228.3, PVT1,
CYRIB, KHDRBS3, AC040914.1, TSNARE1, AC134682.1, OPLAH, AL133410.1, ENSG00000287750, MSANTD3, RNU6-1013P, TMEM268, RBM18, MRRF, LMX1B, ZBTB43, ST6GALNAC4, AL360268.2, SWI5, NTMT1, FUNDC1, ENSG00000236751, CDK16, MAGED1, DLG3, PIN4,
XIST, ENSG00000278039, PGK1, DANT2, ARHGEF16, AL357140.4, EIF4G3, AL031005.2, PTAFR, TAF12, AL360012.1, RNU11, SMIM12, AKIRIN1, CAP1, MMACHC, CCDC163, MYSM1, HOOK1, PGM1, GNG5, AL589990.1, AL450468.2, LAMTOR5, CYMP-AS1,
AL390195.1, LRIG2, LRIG2-DT, IGSF3, PHGDH, ZNF697, AC241644.3, RPRD2, ECM1, ZNF687, ZNF687-AS1, POGZ, AL590666.1, TAGLN2, FMO9P, ENSG00000289466, FMO1, ZBTB37, GAS5, ANGPTL1, CSRP1, CSRP1-AS1, TIMM17A, ATP2B4, NUCKS1,
NEK2, NEK2-DT, AC092803.4, ATF3, MTARC2, AL929091.1, CDC42BPA, LINC01682, ENSG00000224407, PCNX2, FGFR3P6, LOC105376380, RN7SL445P, ENSG00000242147, FBH1, ANKRD16, RNU6-490P, ZNF487, ERCC6, TYSND1, VDAC2, ATAD1, CFL1P1, PIK3AP1, GOT1,
GOT1-DT, ABCC2, GSTO1, CASP7, LOC101927692, PLEKHA1, ENSG00000288757, MTG1, CTSD, CD81, SLC67A1, NCR3LG1, CNOT12, SLC3A2, TRPT1, NUDT22, DNAJC4, FKBP2, CCDC88B, AP003774.1, SLC25A45, MIR4690, BANF1, EIF1AD, AP006287.2,
AP001107.3, B4GAT1-DT, KDM2A, RPS6KB2, TCIRG1, ENSG00000289908, CPT1A, RNF121, XNDC1N, XNDC1N-ZNF705EP-ALG1L9P, LOC124902815, ARAP1, AP002761.4, P2RY6, ENSG00000279353, AP000942.2, LOC102723838, LINC02552, FDX1, FXYD6-AS1, RN7SL688P, TLCD5, BARX2, NTM-AS3, TPI1,
EMG1, PHB2, ENSG00000290146, ENSG00000235868, LDHB, ENSG00000285854, CAPRIN2, LINC00941, AC010198.1, FGD4, ENSG00000269514, COX14, AC074032.1, LETMD1, DAZAP2, NR4A1, ATP5MC2, CD63, CS, ENSG00000257303, DDIT3, USP15, TAFA2, MIR6125, MIR1252,
TXNRD1, RIC8B, ENSG00000257545, ABTB3, AC007637.1, AC125603.1, TESC, ENSG00000258285, FBXO21, COX6A1, ENSG00000111780, AC084018.1, RILPL1, ENSG00000279283, NOC4L, DDX51, CRYL1, RPL21, ENSG00000234772, ENSG00000275294, SLC46A3, LINC00572, ENSG00000237361, ITM2B, UPF3A,
PABPN1, EGLN3, AL365295.2, CNIH1, AC005225.2, ENSG00000259687, IRF2BPL, AC007686.3, SPTLC2, ADCK1, STON2, DGLUCY, RPL3P4, ENSG00000234648, CYP46A1, AL118558.4, ATP5MJ, CRIP2, KATNBL1, ENSG00000251161, ENSG00000262560, ARPP19, HERC1, SLC51B, UBL7,
UBL7-DT, ENSG00000275527, PRMT2IP, BTBD1, MIR4515, ZNF592, ENSG00000285667, LINC00052, AC019254.1, LINC02348, HBZP1, ENSG00000230428, ANTKMT, AL133297.1, ENSG00000280327, SYNGR3, AC005606.2, ECI1, MIR3677, ENSG00000260565, PRSS33, IL32, GLIS2, CLEC16A, TXNDC11,
ENSG00000262420, LINC02186, CRYM, POLR3E, CDR2, CDR2-DT, ENSG00000280211, ZNF629, KAT8, AC135050.5, DNAJA2, DNAJA2-DT, KIFC3, CYB5B, NQO1, NQO1-DT, MLKL, MAF, CMC2, CENPN, ENSG00000286221, PKD1L2, AC099524.1, ENSG00000289733, ENSG00000260410,
LINC02139, AC026469.1, AC092377.1, AC018695.9, COX4I1, EMC8, MAP1LC3B, RILP, RTN4RL1, SLC2A4, COX10, COX10-DT, PMP22, AC005703.2, AC104024.3, ENSG00000274836, VTN, TLCD1, AC010761.6, AC010761.4, RHOT1, LNCMB1, RFFL, GGNBP2, CWC25,
MIR4727, THRA, RARA, BRCA1, NBR1, ENSG00000267002, ENSG00000267340, ETV4, LOC124904009, TBKBP1, NME2, RNU6-450P, ARSG, WIPI1, ABCA5, TRIM47, ZACN, CYGB, AC015802.5, ENSG00000267676, C1QTNF1-AS1, AC100791.3, SLC25A10, ENSG00000176912, IMPA2,
ABHD3, ATP5F1A, ENSG00000286583, LINC01919, NEDD4L, ENSG00000279221, TMEM259, RNU6-2, ATP5F1D, DAZAP1, TIMM13, MATK, ENSG00000290068, INSR, ENSG00000267952, AC011511.3, PRKCSH, ODAD3, ZNF844, FARSA, PGLYRP2, ENSG00000269516, ENSG00000279300, MPV17L2, NCAN,
NUDT19, ENSG00000267475, COX6B1, ZNF382, ZNF875, DPF1, AC104534.1, PAK4, MEGF8, LYPD3, CEACAM16, BCL3, APOE, EML2-AS1, GIPR, DMPK, LMTK3, AC008403.3, ENSG00000287001, ACP4, LOC105372441, KLK12, RDH13, PTPRH, U2AF2,
ZNF550, ZNF552, ZNF274, ZNF837, SLC27A5, AC012313.9, AC093390.2, AC104794.3, PREB, SUPT7L, SLC4A1AP, NLRC4, CYP1B1-AS1, LINC02613, ENSG00000228481, DGUOK-AS1, ST3GAL5, ENSG00000232504, AC103563.2, MRPS5, KCNIP3, AC108058.1, LIMS1, AC017002.6, SLC20A1,
LOC102723413, AC009303.3, CCDC93, ENSG00000279227, TMEM37, LINC01101, UGGT1, ENSG00000289982, FAM168B, RND3, CACNB4, RBMS1, ATF2, MIR933, AC096649.1, MIR4437, ENSG00000289389, DNAH7, MARS2, NIF3L1, PPIL3, RAPH1, FASTKD2, MDH1B, AAMP,
PNKD, SPEG, ITM2C, PTMA, SCARNA6, SAG, RAB17, RAB17-DT, AC124861.1, MIR149, FKBP1A, ENSG00000274322, MIR6869, ENSG00000234282, AL121761.1, CST5, PXMP4, RALGAPB, DHX35, ENSG00000261431, AL023803.3, LPIN3, TOMM34, CTSA, NEURL2,
GAPDHP54, LOC100131496, LOC101927377, ENSG00000289329, SPATA2, UBE2V1, CEBPB, LINC01270, BCAS1, LOC105372686, PHACTR3, CABLES2, LINC00659, AJ009632.2, IFNAR1, ENSG00000289238, DOP1B, CBR3-AS1, ENSG00000238141, ENSG00000255568, TRAPPC10, PPIL2, GUSBP11, GAS2L1, AC000035.1,
ZMAT5, UQCR10, AC004882.3, Z82196.1, IL2RB, Y_RNA, NDUFA6, NDUFA6-DT, AL021878.2, MIR6821, LMCD1, TADA3, ARPC4, FANCD2, ENSG00000291078, DPH3, OXNAD1, RARB, LINC01985, SACM1L, ENSG00000230530, SCAP, TEX264, LOC124906237, AC114401.1,
LOC124909396, SIDT1, HCLS1, CNBP, LOC105374101, ACP3, LINC00881, ENSG00000289409, VEPH1, GFM1, PDCD10, NDUFB5, MRPL47, ENSG00000288698, EIF4A2, AC112907.3, LINC02028, ENSG00000289385, RNF4, FAM193A, LRPAP1, GRPEL1, FGFBP2, PGCKA1, RHOH,
GUF1, ENSG00000290407, GRSF1, ENSG00000239793, BMP2K, BMP2K-DT, CDS1, AFF1, C4orf36, SGMS2, ENSG00000291201, AC097372.1, SDHA, CCDC127, ENSG00000286001, ENSG00000250247, RPL36AP21, ENSG00000251682, FCHO2, ENSG00000272081, RNU6-606P, SLC22A4, DELE1, NR3C1, MIR5197,
LARP1, WWC1, RANBP17, ENSG00000253445, NOP16, HIGD2A, CDHR2, PRR7, ENSG00000246334, CANX, CNOT6, AC008443.9, ENSG00000233937, MICA, ENSG00000288587, SKIC2, NELFE, HSD17B8, BAK1, PPARD, PI16, EXOSC8P1, SLC35B2, LOC124900229, HMGN3,
HMGN3-AS1, AL132875.3, COQ3, AFG1L, ENSG00000236347, ENSG00000218180, SMPDL3A, EPM2A, AL023806.1, ENSG00000289851, SOD2, PDCD2, ELFN1, HOXA5, AC007036.1, TRGJP, TARP, GLI3, COA1, ADCY1, GTF2IRD1, ENSG00000279005, RPL7P30, PON3, ENSG00000290101,
ZKSCAN1, EPHB4, MYL10, AC004492.1, FAM3C, IMPDH1, RNU7-54P, AC058791.1, CHCHD3, RNU6-92P, KDM7A, KDM7A-DT, MRPS33, GSTK1, REPIN1, LOC728743, SLC4A2, FASTK, DYNC2I1, CLN8, KBTBD11-OT1, ENSG00000227203, GSR, AC124067.4, VDAC3,
ENSG00000233858, NCOA2, AC111149.2, LOC124902076, MRPS28, RBM12B-DT, UQCRB, UQCRB-AS1, SYBU, LRATD2, ENSG00000253438, MIR1207, ENSG00000283197, ZFAT, ENSG00000289405, AC083843.2, LYNX1, PLEC, CYC1, DGAT1, GPT, ZNF250, TTC39B, CAAP1, TZMP1,
CHMP5, BAG1, NFX1, MYORG, SPMIP6, FXN, ENSG00000285130, AL161447.2, ISCA1, CARD19, LOC101927993, XPA, TRIM14, RNF20, PGAP4, DNAJC25, DNAJC25-GNG10, LRRC37A5P, GOLGA1, CFAP157, SET, ENSG00000234705, LRRC8A, KYAT1, CRAT,
PTPA, ENSG00000226355, SETX, GFI1B, SLC2A6, VAV2, ENSG00000279935, PPP1R26, TMEM250, TUBB4B, MRPL41, PNPLA4, PHEX, CXorf58, APOO, RNU1-142P, GK, TSR2, ENSG00000289870, XPNPEP2, RAP2C, RAP2C-AS1, SDF4, B3GALT6, SCNN1D,
PRKCZ, PRKCZ-DT, ENSG00000227589, ENSG00000238290, EIF2S3P1, RERE, ENSG00000232912, CTNNBIP1, LZIC, NMNAT1, AL357140.2, FBXO44, AC254633.1, AGMAT, SLC25A34, HSPB7, LINC01772, BX284668.6, ENSG00000290122, PLA2G2F, CAMK2N1, ENSG00000289402, E2F2, AL031280.1, MAN1C1,
PAFAH2, EXTL1, ZPLD2P, CEP85, TRNP1, ENSG00000235912, AL445490.1, ENSG00000289576, PHACTR4, AC092265.1, MATN1-AS1, ENSG00000284543, PTP4A2, LOC128031832, TXLNA, CCDC28B, EIF3I, TMEM234, NHSL3, ZMYM6, ZMYM1, ENSG00000271741, CLSPN, MRPS15, ZC3H12A,
LITATS1, MANEAL, RNA5SP44, PABPC4, HEYL, LOC130932201, ZNF684, NFYC, ENSG00000272145, SLFNL1, SCMH1, SCMH1-DT, AC093151.8, ENSG00000227538, ZMYND12, PPCS, PPIH, KDM4A, ENSG00000284989, RNU5D-1, KIF2C, DYNLT4, ENSG00000290041, TMEM69, ATPAF1,
ATP6V0E1P4, ENSG00000226133, GAPDHP51, CPT2, NDC1, PRKAA2, LOC101926907, AL136985.2, LINC02777, AC099791.3, PATJ, ZRANB2-DT, ACADM, ENSG00000230863, SNORD45C, SNORD45A, MIR7156, AK5, SAMD13, RPF1, AL359762.2, ENSG00000287406, ZNF644, RN7SL653P, ENSG00000224093,
PLPPR4, CDC14A, DPH5, DPH5-DT, LINC01307, ENSG00000289192, RNPC3, RNPC3-DT, SORT1, CEPT1, DRAM2, KRT18P57, LINC02884, SLC16A1, ENSG00000226419, PHTF1, SIKE1, SLC22A15, PTGFRN, TTF2, CD101-AS1, RNU1-75P, ACP6, MRPS21, PI4KB,
AL391069.3, SNX27, RORC, AL450992.2, S100A10, AL450992.1, IVL, S100A9, S100A12, S100A5, SLC39A1, MIR6737, ZBTB7B, EFNA1, METTL25B, ISG20L2, LOC101928264, MIR4259, ENSG00000228917, SDHC, UAP1, MGST3, POGK, TADA1, AL031726.2,
SLC19A2, Z99572.1, KLHL20, KIAA0040, ENSG00000120341, RASAL2, AL137796.1, ENSG00000289432, TDRD5, ENSG00000228918, RGL1, ARPC5, AL078645.1, GS1-204I12.4, TPR, ODR4, LINC00862, LOC124900414, KIF21B, AL358473.1, TMEM9, MIR6740, PTPN7, ENSG00000228288, AC098934.4,
ACTG1P25, ENSG00000291234, TMEM183A, SNRPE, NUAK2, KLHDC8A, MIR135B, RNU2-19P, C4BPB, CD34, AL356310.1, LPGAT1, LPGAT1-AS1, CENPF, SLC30A10, CAPN8, TP53BP2, ENSG00000288999, LOC102723834, H3-3A, ENSG00000272562, ARF1, TRIM11-AS1, TRIM11, AL139288.1,
AGT, TTC13, ARV1, RPL23AP23, LYST, ENSG00000229291, AC093426.2, CHRM3-AS2, FH, KMO, MAP1LC3C, ENSG00000232793, ENSG00000227671, ZNF672, ENSG00000289882, GDI2, AL596094.1, ENSG00000240180, KIN, ATP5F1C, MCM10, PHYH, PTER, AC067747.1, KIAA1217,
AL157385.2, APBB1IP, PDSS1, SELENOOLP, ENSG00000279212, BAMBI, EEF1A1P39, RN7SL241P, NRP1, FZD8, NCOA4, RPL23AP61, FAM13C, TMEM26, TMEM26-AS1, ADO, LRRTM3, RNU6-697P, ENSG00000235645, LRRC20, DNAJB12, ANXA7, USP54, SEC24C, LOC124902453,
CAMK2G, LOC124902473, STAMBPL1, AL358613.2, MYOF, ENTPD1-AS1, BLNK, RNA5SP324, LCOR, NPM3, FBXL15, TRIM8, BORCS7, ENSG00000270316, AL358790.1, TDRD1, TRUB1, RAB11FIP2, CASC2, EIF3A, TACC2, OAT, AL157888.1, BET1L, RIC8A,
AC136475.9, GATD1, GATD1-DT, TSPAN4, AC051649.1, OSBPL5, TRIM3, TMEM9B, ENSG00000254860, IPO7, RNU6ATAC33P, LYVE1, IRAG1, KC877392.1, AC124276.1, ENSG00000255400, MICAL2, MIR6124, ENSG00000253072, LDHA, ZDHHC13, HTATIP2, PRMT3, ENSG00000171714, AL078612.1,
ABTB2, AL137224.1, PDHX, APIP, SLC1A2-AS1, RAG1, TRAF6, ENSG00000280331, AC010768.2, PEX16, AC116021.1, CHRM4, NR1H3, ACP2, MADD, SLC39A13, SLC39A13-AS1, CELF1, ZDHHC5, SELENOH, ENSG00000254732, OR5AN1, PATL1, SAXO4, SYT7
